Set: Blood_CT2_CD8 naive
Species: Homo sapiens
Database: Harmonizome dataset HuBMAP ASCT+B Augmented with RNA-seq Coexpression
Set type: cell type
Association: gene-cell type associations from curated genetic association studies
Measurement: association by various assays and literature curation

Genes (7):
- CD8A (CD8 subunit alpha)
- IL7R (interleukin 7 receptor)
- AQP3 (aquaporin 3 (Gill blood group))
- CD4 (CD4 molecule)
- CD3D (CD3 delta subunit of T-cell receptor complex)
- NCOR2 (nuclear receptor corepressor 2)
- CCR7 (C-C motif chemokine receptor 7)
